Relations of Homo sapiens BBIP1 in curated interaction databases, through Pathway Commons

BBIP1 interacts with ARL6 (IntAct) [PMID 20603001]; BBS1 (IntAct) [PMID 22500027]; BBS2 (IntAct) [PMID 22500027]; BBS4 (IntAct) [PMID 19081074, 22500027, 29039417]; BBS5 (IntAct/BioGRID) [PMID 27173435]; BBS7 (IntAct) [PMID 22500027]; H1-4 (IntAct/BioGRID) [PMID 30021884]; IQCB1 (IntAct) [PMID 25552655]; PCM1 (IntAct) [PMID 22500027]; SHMT2 (BioGRID) [PMID 22658674]; TTC8 (IntAct/BioGRID) [PMID 27173435].
BBIP1 is in a complex with BBS1 (IntAct/CORUM) [PMID 14681455, 17574030, 19081074, 19549489, 20080638, 22500027 and 2 more]; BBS2 (IntAct/CORUM) [PMID 14681455, 17574030, 19081074, 19549489, 20080638, 22500027 and 2 more]; BBS4 (IntAct/CORUM) [PMID 14681455, 17574030, 19081074, 19549489, 20080638, 22500027 and 2 more]; BBS5 (IntAct/CORUM) [PMID 14681455, 17574030, 19081074, 19549489, 20080638, 22500027 and 2 more]; BBS7 (IntAct/CORUM) [PMID 14681455, 17574030, 19081074, 19549489, 20080638, 22500027 and 2 more]; BBS9 (IntAct/CORUM) [PMID 14681455, 17574030, 19081074, 19549489, 20080638, 22500027 and 2 more]; TTC8 (IntAct/CORUM) [PMID 14681455, 17574030, 19081074, 19549489, 20080638, 22500027 and 2 more].